Organism: Homo sapiens
Source: Enrichr library Rummagene transcription factors
Set type: gene sets mined from supplementary tables of open-access papers
Resource: https://rummagene.com/

Genes (20):
- ADCY1 (adenylate cyclase 1)
- ARTN (artemin)
- CXCL12 (C-X-C motif chemokine ligand 12)
- DUSP4 (dual specificity phosphatase 4)
- FAR1 (fatty acyl-CoA reductase 1)
- FOSL2 (FOS like 2, AP-1 transcription factor subunit)
- IRAG2 (inositol 1,4,5-triphosphate receptor associated 2)
- LRPPRC (leucine rich pentatricopeptide repeat containing)
- LYAR (Ly1 antibody reactive)
- MYCN (MYCN proto-oncogene, bHLH transcription factor)
- PECAM1 (platelet and endothelial cell adhesion molecule 1)
- PHB1 (prohibitin 1)
- PURA (purine rich element binding protein A)
- RNF152 (ring finger protein 152)
- SKAP2 (src kinase associated phosphoprotein 2)
- SLC4A7 (solute carrier family 4 member 7)
- SLC9D1 (solute carrier family 9 member D1)
- SORBS2 (sorbin and SH3 domain containing 2)
- TST (thiosulfate sulfurtransferase)
- UBQLN1 (ubiquilin 1)

Set: PMC6042247-NIHMS966841-supplement-Sup Table 2.xlsx-Gene Sets-LHX1 LHX1
Study: PMC6042247
